ovarian dysgenesis 9
Rattus norvegicus, Alliance of Genome Resources disease annotations

A 46 XX gonadal dysgenesis characterized by severe nonsyndromic primary ovarian insufficiency with primary amenorrhea, hypoplastic or absent ovaries, and delayed bone age that has material basis in homozygous mutation in the SPIDR gene on chromosome 8q11.

Identifier: DOID:0061013
Synonyms: ODG9
Parent terms: is a autosomal recessive disease; is a 46 XX gonadal dysgenesis
Evidence codes: IEA electronic annotation

Associated genes (1):
- Spidr (scaffold protein involved in DNA repair): implicated via orthology, IEA based on SPIDR (Hsa)
